PMC10495361__F5
Homo sapiens, Harmonizome dataset PFOCR Pathway Figure Associations 2024

Joint analysis of Chinese yew seed transcriptome, proteome, and metabolome (Pathway Figure Optical Character Recognition, )

Study: PMC10495361
Link: https://pfocr.wikipathways.org/figures/PMC10495361__F5.html
Set type: pathway
Association: protein-pathway associations extracted from figures in published literature
Measurement: association by literature curation

Genes (20):
- RPS15 (ribosomal protein S15)
- GLUL (glutamate-ammonia ligase)
- EIF2S1 (eukaryotic translation initiation factor 2 subunit alpha)
- APRT (adenine phosphoribosyltransferase)
- UHRF1 (ubiquitin like with PHD and ring finger domains 1)
- CAT (catalase)
- ADA (adenosine deaminase)
- ADK (adenosine kinase)
- SKP1 (S-phase kinase associated protein 1)
- MLST8 (MTOR associated protein MLST8)
- CS (citrate synthase)
- CDA (cytidine deaminase)
- ETF1 (eukaryotic translation termination factor 1)
- DNMT3A (DNA methyltransferase 3 alpha)
- HPSE (heparanase)
- CUL1 (cullin 1)
- CYP1A2 (cytochrome P450 family 1 subfamily A member 2)
- PGD (phosphogluconate dehydrogenase)
- EIF4E (eukaryotic translation initiation factor 4E)
- MAP2K1 (mitogen-activated protein kinase kinase 1)
